Organism: Sus scrofa
Source: Gene Ontology annotations
Aspect: biological process
Evidence codes: IEA electronic annotation

Genes annotated directly (1):
- ALDH1A3 (aldehyde dehydrogenase 1 family member A3): involved in, IEA

GO term: Harderian gland development
The process whose specific outcome is the progression of the Harderian gland over time, from its formation to the mature structure. The Harderian gland is an anterior orbital structure usually associated with the nictitating membrane, and produces and secretes a variety of substances to the eye, depending upon the species.
Identifier: GO:0070384
Parent terms: is a gland development
